DEFB123 (Homo sapiens): relations recorded in curated interaction databases

DEFB123 interacts with CACNA2D1 (BioGRID) [PMID 33961781]; CACNA2D2 (BioGRID) [PMID 33961781]; COL6A2 (BioGRID) [PMID 33961781]; CTBS (BioGRID) [PMID 33961781]; LDLR (BioGRID) [PMID 33961781]; LRP1B (BioGRID) [PMID 33961781]; LRP4 (BioGRID) [PMID 33961781]; PFDN1 (BioGRID) [PMID 33961781]; PFDN2 (BioGRID) [PMID 33961781]; PFDN4 (BioGRID) [PMID 33961781]; PFDN5 (BioGRID) [PMID 33961781]; PFDN6 (BioGRID) [PMID 33961781]; SORL1 (BioGRID) [PMID 33961781]; TMEM67 (BioGRID) [PMID 33961781]; VBP1 (BioGRID) [PMID 33961781].